carboxylic acid transport
Candida albicans SC5314, Gene Ontology annotations

The directed movement of carboxylic acids into, out of or within a cell, or between cells, by means of some agent such as a transporter or pore. Carboxylic acids are organic acids containing one or more carboxyl (COOH) groups or anions (COO-).

Identifier: GO:0046942
Parent terms: is a organic acid transport
Child terms with annotated genes: sulfur amino acid transport (1); dicarboxylic acid transport (11); tricarboxylic acid transport (3); monocarboxylic acid transport (23); aromatic amino acid transport (3); branched-chain amino acid transport (1); L-amino acid transport (17); gamma-aminobutyric acid transport (9); glycine transport (1); ornithine transport (4); serine transport (1); carboxylic acid transmembrane transport (30)
Aspect: biological process
Evidence codes: IBA biological aspect of ancestor

Genes annotated directly (2):
- GIT3 (Git3p): involved in, IBA
- GIT4 (Git4p): involved in, IBA

Further genes annotated to more specific terms (61):
- AGC1 (amino acid transporter)
- ARG11 (Arg11p)
- ARO1 (Aro1p)
- ATO1 (Ato1p)
- AVT1 (Avt1p)
- AVT4 (Avt4p)
- BIO5
- CAALFM_C106510CA (uncharacterized protein)
- CAALFM_C106980CA (uncharacterized protein)
- CAALFM_C107820WA (uncharacterized protein)
- CAALFM_C200550WA (uncharacterized protein)
- CAALFM_C202580WA (uncharacterized protein)
- CAALFM_C202790CA (uncharacterized protein)
- CAALFM_C207580WA (uncharacterized protein)
- CAALFM_C302620CA (pyruvate transporter)
- CAALFM_C305380WA (uncharacterized protein)
- CAALFM_C307850WA (uncharacterized protein)
- CAALFM_C402080WA (uncharacterized protein)
- CAALFM_C402510WA (uncharacterized protein)
- CAALFM_C403700WA (uncharacterized protein)
- CAALFM_C404250WA (uncharacterized protein)
- CAALFM_C503470CA (uncharacterized protein)
- CAALFM_C602650CA (uncharacterized protein)
- CAALFM_C603390WA (uncharacterized protein)
- CAALFM_C603540WA (uncharacterized protein)
- CAALFM_C604110WA (aspartate/glutamate transporter)
- CAALFM_C700230WA (uncharacterized protein)
- CAALFM_CR04760CA (uncharacterized protein)
- CAALFM_CR04920WA (uncharacterized protein)
- CAALFM_CR05480WA (mitochondrial 2-oxodicarboxylate carrier)
- CAALFM_CR08610WA (mitochondrial pyruvate carrier)
- CAN1 (Can1p)
- CTP1 (Ctp1p)
- DAL5 (allantoate permease)
- DAL52 (Dal52p)
- DAL8 (Dal8p)
- DAL9 (Dal9p)
- FAA4 (long-chain fatty acid-CoA ligase)
- FAT1 (long-chain fatty acid transporter)
- GAP1 (Gap1p)
- GAP2 (amino acid permease)
- GNP2
- GPT1 (Gpt1p)
- HNM1 (Hnm1p)
- HNM4 (Hnm4p)
- JEN1 (Jen1p)
- JEN2 (Jen2p)
- MUP1 (Mup1p)
- PTH1 (putative phosphatidate cytidylyltransferase)
- PXA1 (ATP-binding cassette long-chain fatty acid transporter)
- PXA2 (ATP-binding cassette long-chain fatty acid transporter)
- RUT1
- SFC1 (Sfc1p)
- SLY41 (Sly41p)
- TPO5 (Tpo5p)
- UGA4 (Uga4p)
- UGA6 (Uga6p)
- VHT1
- YHM2 (Yhm2p)
- YMC1 (organic acid transporter)
- YMC2 (Ymc2p)
